# retinitis pigmentosa 39

Organism: Rattus norvegicus
Source: Alliance of Genome Resources disease annotations
Evidence codes: IEA electronic annotation

A retinitis pigmentosa that has material basis in mutation in the USH2A gene on chromosome 1q41.

Associated genes (1):
- Ush2a (usherin): implicated via orthology, IEA based on USH2A (Hsa)

Identifier: DOID:0110360
Synonyms: RP39
Parent terms: is a retinitis pigmentosa
